LINC02443
Homo sapiens, Enrichr library lncHUB lncRNA Co-Expression

Set type: genes whose expression correlates most with the named gene across public RNA-seq samples
Resource: https://amp.pharm.mssm.edu/lnchub/

Genes (100):
- ETDC (embryonic testis differentiation homolog C)
- MAK (male germ cell associated kinase)
- SPICE1 (spindle and centriole associated protein 1)
- SMAD5 (SMAD family member 5)
- SPDYE16 (speedy/RINGO cell cycle regulator family member E16)
- GCNT7 (glucosaminyl (N-acetyl) transferase family member 7)
- CCSER1 (coiled-coil serine rich protein 1)
- TYW5 (tRNA-yW synthesizing protein 5)
- SPIN2A (spindlin family member 2A)
- C5orf63 (chromosome 5 open reading frame 63)
- IQCM (IQ motif containing M)
- LDHAL6B (lactate dehydrogenase A like 6B)
- ZNF460 (zinc finger protein 460)
- MBNL3 (muscleblind like splicing regulator 3)
- ZNF816-ZNF321P (ZNF816-ZNF321P readthrough)
- SPDYE5 (speedy/RINGO cell cycle regulator family member E5)
- CD200R1L (CD200 receptor 1 like)
- GJA9 (gap junction protein alpha 9)
- TAS2R20 (taste 2 receptor member 20)
- TAS2R30 (taste 2 receptor member 30)
- ARHGAP5 (Rho GTPase activating protein 5)
- TAS2R4 (taste 2 receptor member 4)
- TEX47 (testis expressed 47)
- BIRC6 (baculoviral IAP repeat containing 6)
- TAS2R46 (taste 2 receptor member 46)
- ZNF66 (zinc finger protein 66)
- PDX1 (pancreatic and duodenal homeobox 1)
- FAM47A (family with sequence similarity 47 member A)
- SPDYE2B (speedy/RINGO cell cycle regulator family member E2B)
- RBM15 (RNA binding motif protein 15)
- GJB7 (gap junction protein beta 7)
- ABO (ABO, alpha 1-3-N-acetylgalactosaminyltransferase and alpha 1-3-galactosyltransferase)
- ZNF98 (zinc finger protein 98)
- ZFHX3 (zinc finger homeobox 3)
- FSCB (fibrous sheath CABYR binding protein)
- AGO2 (argonaute RISC catalytic component 2)
- ZNF724 (zinc finger protein 724)
- ARL13A (ARF like GTPase 13A)
- PHF6 (PHD finger protein 6)
- PRSS48 (serine protease 48)
- DSPP (dentin sialophosphoprotein)
- TAS2R31 (taste 2 receptor member 31)
- WDR33 (WD repeat domain 33)
- SPDYE1 (speedy/RINGO cell cycle regulator family member E1)
- DLEU7 (deleted in lymphocytic leukemia 7)
- CACUL1 (CDK2 associated cullin domain 1)
- ARID2 (AT-rich interaction domain 2)
- SPDYE2 (speedy/RINGO cell cycle regulator family member E2)
- TNRC6B (trinucleotide repeat containing adaptor 6B)
- PBOV1 (prostate and breast cancer overexpressed 1)
- ZNF124 (zinc finger protein 124)
- UBN2 (ubinuclein 2)
- TAS2R3 (taste 2 receptor member 3)
- OCLM
- ZNF440 (zinc finger protein 440)
- GDAP2 (ganglioside induced differentiation associated protein 2)
- TAS2R13 (taste 2 receptor member 13)
- PLEKHS1 (pleckstrin homology domain containing S1)
- PABIR2 (PABIR family member 2)
- ALG10 (ALG10 alpha-1,2-glucosyltransferase)
- PTBP3 (polypyrimidine tract binding protein 3)
- ZNF91 (zinc finger protein 91)
- ZNF726 (zinc finger protein 726)
- PKD1L1 (polycystin 1 like 1, transient receptor potential channel interacting)
- LMLN (leishmanolysin like peptidase)
- TBL1XR1 (TBL1X/Y related 1)
- OR2AG1 (olfactory receptor family 2 subfamily AG member 1)
- SGPL1 (sphingosine-1-phosphate lyase 1)
- TAMM41 (TAM41 mitochondrial translocator assembly and maintenance homolog)
- WDR74 (WD repeat domain 74)
- FBXW12 (F-box and WD repeat domain containing 12)
- PXT1 (peroxisomal testis enriched protein 1)
- TAS2R50 (taste 2 receptor member 50)
- ANKMY1 (ankyrin repeat and MYND domain containing 1)
- ALMS1 (ALMS1 centrosome and basal body associated protein)
- GPC3 (glypican 3)
- ASIC5 (acid sensing ion channel subunit family member 5)
- SLC15A5 (solute carrier family 15 member 5)
- OR13H1 (olfactory receptor family 13 subfamily H member 1)
- CLDN20 (claudin 20)
- SPAM1 (sperm adhesion molecule 1)
- LIMD1 (LIM domain containing 1)
- MEMO1 (mediator of cell motility 1)
- SLC60A2 (solute carrier family 60 member 2)
- NFAT5 (nuclear factor of activated T cells 5)
- GPR52 (G protein-coupled receptor 52)
- OR2AG2 (olfactory receptor family 2 subfamily AG member 2)
- TAS2R19 (taste 2 receptor member 19)
- FSIP2 (fibrous sheath interacting protein 2)
- GABRE (gamma-aminobutyric acid type A receptor subunit epsilon)
- ACOX1 (acyl-CoA oxidase 1)
- BRAF (B-Raf proto-oncogene, serine/threonine kinase)
- PAN2 (poly(A) specific ribonuclease subunit PAN2)
- ANKRD61 (ankyrin repeat domain 61)
- TET3 (tet methylcytosine dioxygenase 3)
- CDR1 (cerebellar degeneration related 1)
- DEFB130A (defensin beta 130A)
- LCOR (ligand dependent nuclear receptor corepressor)
- MBD5 (methyl-CpG binding domain protein 5)
- NOPCHAP1 (NOP protein chaperone 1)
